Compound: Sapropterin
Species: Homo sapiens
Database: DSigDB
Evidence: text mining of abstracts

Genes named with it (23):
- ACE (angiotensin I converting enzyme): PMID 21030938, 22112349, 22198555, 20127126, 21453253, 20083682
- AGT (angiotensinogen): PMID 22083158, 20127126, 22083280, 22467312, 20639222, 22691880
- ATN1 (atrophin 1): PMID 22832064, 21937252, 23138986, 24705691, 23942198, 20643204
- CBL (Cbl proto-oncogene): PMID 21709207, 22542661, 22886847, 22982594, 22691880, 21762184
- CYBB (cytochrome b-245 beta chain): PMID 21415175, 22370956, 25020368, 22886847, 20947827, 20689935
- DECR1 (2,4-dienoyl-CoA reductase 1): PMID 21622842, 23761637, 21622269, 20669954, 20109558, 21415175
- DHFR (dihydrofolate reductase): PMID 23707606, 23504347, 21871890, 23065260, 21081217, 23307875
- DIANPH: PMID 22326994, 22586583, 22785174, 23668792, 23620395, 20097580
- EDN1 (endothelin 1): PMID 24232452, 20851640, 20851640, 23739137, 23251761
- EGLN2 (egl-9 family hypoxia inducible factor 2): PMID 23639814, 20223914, 21982896, 23421753, 21402147, 21963838
- GCH1 (GTP cyclohydrolase 1): PMID 19959292, 21742028, 19819217, 22940649, 20047156, 20838263
- HSPA4 (heat shock protein family A (Hsp70) member 4): PMID 20870896, 20729196, 23385656, 22583703, 21270901
- IL6 (interleukin 6): PMID 21969008, 23072726, 23867907, 24138787, 24138787, 23912334
- ISYNA1 (inositol-3-phosphate synthase 1): PMID 22119809, 21148769, 23252302, 23212846, 21807618, 20551918
- KRIT1 (KRIT1 ankyrin repeat containing): PMID 20303412, 23859953, 24003111, 21270901, 21179168
- MTG1 (mitochondrial ribosome associated GTPase 1): PMID 19959292, 21163945, 21693765, 23059057, 23375473, 20418482
- NOS3 (nitric oxide synthase 3): PMID 25016313, 20669954, 19932078, 21343293, 23965989, 23091050
- NOX4 (NADPH oxidase 4): PMID 22370956, 23668792, 21762184, 22993073, 23063542, 20610621
- PAH (phenylalanine hydroxylase): PMID 23559577, 20418136, 21646032, 20830319, 23148178, 20714359
- PTS (6-pyruvoyltetrahydropterin synthase): PMID 23138986, 21062748, 24705691, 23942198, 20458544, 21852350
- ROS1 (ROS proto-oncogene 1, receptor tyrosine kinase): PMID 22190909, 23252302, 25016313, 24405159, 19932078, 24922777
- SLC7A1 (solute carrier family 7 member 1): PMID 20139166, 20223914, 20184449, 22925890, 24486511, 20564235
- TACR1 (tachykinin receptor 1): PMID 23704574, 20047156, 23647001, 23375473, 21062748, 20846490
